# acylphosphatase activity

Organism: Arabidopsis thaliana
Source: Gene Ontology annotations
Aspect: molecular function
Evidence codes: IEA electronic annotation

Catalysis of the reaction: an acyl phosphate + H2O = a carboxylate + phosphate.

Genes annotated directly (1):
- AT5G03370 (acylphosphatase family): enables, IEA

Identifier: GO:0003998
Parent terms: is a pyrophosphatase activity
